# autosomal recessive limb-girdle muscular dystrophy type 2B

Organism: Danio rerio
Source: Alliance of Genome Resources disease annotations
Evidence codes: IEA electronic annotation

An autosomal recessive limb-girdle muscular dystrophy that has material basis in homozygous or compound heterozygous mutation in the gene encoding the skeletal muscle protein dysferlin (DYSF) on chromosome 2p13.

Associated genes (3):
- dysf (dysferlin, limb girdle muscular dystrophy 2B (autosomal recessive)): implicated via orthology, IEA based on DYSF (Hsa), Dysf (Mmu)
- vdra (vitamin D receptor a): marker via orthology, IEA based on VDR (Hsa)
- vdrb (vitamin D receptor b): marker via orthology, IEA based on VDR (Hsa)

Identifier: DOID:0110276
Synonyms: LGMD2B; LGMD3; limb-girdle muscular dystrophy due to dysferlin deficiency; LIMB-GIRDLE MUSCULAR DYSTROPHY, TYPE 2B; Muscular dystrophy, limb-girdle, type 3
Parent terms: is a autosomal recessive limb-girdle muscular dystrophy
